regulation of exit from mitosis
Dictyostelium discoideum, Gene Ontology annotations

Any process involved in the progression from anaphase/telophase to G1 that is associated with a conversion from high to low mitotic CDK activity.

Identifier: GO:0007096
Parent terms: is a regulation of mitotic cell cycle phase transition
Regulates: regulates exit from mitosis
Child terms with annotated genes: negative regulation of exit from mitosis (1)
Aspect: biological process
Evidence codes: IBA biological aspect of ancestor; IEA electronic annotation

Genes annotated directly (1):
- DDB_G0286405 (hypothetical protein): involved in, IEA

Genes annotated directly: involved in, IBA (5):
- ndrC (NDR family protein kinase)
- ndrD (NDR family protein kinase)
- DDB_G0295735 (transmembrane protein)
- DDB_G0278431 (hypothetical protein)
- DDB_G0278845 (NDR family protein kinase)

Further genes annotated to more specific terms (1):
DDB_G0285401
